# COBLL1

Organism: Homo sapiens
Source: miEAA, miRTarBase mature

microRNAs (21):
- hsa-miR-522-3p
- hsa-miR-600
- hsa-miR-603
- hsa-miR-6768-5p
- hsa-miR-21-5p
- hsa-miR-4424
- hsa-miR-329-3p
- hsa-miR-362-3p
- hsa-miR-200a-5p
- hsa-miR-627-3p
- hsa-miR-520d-5p
- hsa-miR-3943
- hsa-miR-192-5p
- hsa-miR-8485
- hsa-miR-524-5p
- hsa-miR-200b-5p
- hsa-miR-4694-3p
- hsa-miR-224-3p
- hsa-miR-3941
- hsa-miR-215-5p
- hsa-miR-6793-3p
